# abnormal fear/anxiety-related behavior

Organism: Rattus norvegicus
Source: Rat Genome Database, Mammalian Phenotype annotations

altered response in tests for fear or anxiety related behaviors

Genes whose perturbation gives this phenotype (1):
- Htr1b (5-hydroxytryptamine receptor 1B): PMID:12040062

Further genes annotated to more specific terms (20):
Pax6, Dpp4, Rin1, Fmr1, Faah, Slc6a4, Nr3c1, Adcy3, Fgf2, Cplx1, Shank2, Oprl1, Drd2, Crhr1, Nlgn3, Prkar1b, Bdnf, Dmd, Crebbp, Ar

Identifier: MP:0002065
Synonyms: abnormal fear/anxiety behavior; abnormal fear/anxiety behaviour; abnormal fear/anxiety-related behaviour; neurological/behavioral: fear/anxiety; neurological/behavioural: fear/anxiety
Parent terms: is a abnormal emotion/affect behavior
Child terms with annotated genes: abnormal anxiety-related response (14); abnormal fear-related response (4); abnormal freezing behavior (4)
